Organism: Homo sapiens
Source: miEAA, GO Annotations indirect mature

microRNAs (19):
- hsa-miR-223-5p
- hsa-miR-6818-5p
- hsa-miR-6887-3p
- hsa-miR-1292-3p
- hsa-miR-1471
- hsa-miR-4313
- hsa-miR-335-5p
- hsa-miR-7108-3p
- hsa-miR-548t-5p
- hsa-miR-6867-5p
- hsa-miR-4781-3p
- hsa-miR-595
- hsa-miR-324-3p
- hsa-miR-1913
- hsa-miR-567
- hsa-miR-548az-5p
- hsa-miR-6882-3p
- hsa-miR-297
- hsa-miR-147a

microRNA set: positive regulation of mesenchymal cell proliferation involved in ureter development (GO:2000729)
